microRNA set: RANBP10
Species: Homo sapiens
Database: miEAA, NPInter mature

microRNAs (3):
hsa-miR-615-3p, hsa-miR-15b-5p, hsa-miR-186-3p
